# Increased Splenocyte Proliferation MP:0009336

Organism: Mus musculus
Source: Enrichr library MGI Mammalian Phenotype Level 4 2024
Set type: genes associated with a phenotype
Resource: http://www.informatics.jax.org/

Genes (12):
- Rnf128 (ring finger protein 128)
- Tnfrsf9 (tumor necrosis factor receptor superfamily, member 9)
- Ifngr1 (interferon gamma receptor 1)
- Timd4 (T cell immunoglobulin and mucin domain containing 4)
- Cdkn2a (cyclin dependent kinase inhibitor 2A)
- Ptpn6 (protein tyrosine phosphatase, non-receptor type 6)
- Trp53 (transformation related protein 53)
- Pomc (pro-opiomelanocortin-alpha)
- Ccne1 (cyclin E1)
- Oprm1 (opioid receptor, mu 1)
- Ifng (interferon gamma)
- Eef1e1 (eukaryotic translation elongation factor 1 epsilon 1)
